# RELA (mouse)

Organism: Mus musculus
Source: Enrichr library TRANSFAC and JASPAR PWMs
Set type: genes with a predicted binding motif of a transcription factor near the promoter
Resource: http://jaspar.genereg.net/html/DOWNLOAD/

Genes (1656):
Wnt10a, Mvk, Itpripl1, Crisp2, Ptpn14, Batf2, Atxn1l, Hps4, Hnrnpa3, Dpm2, Slc12a2, Smim10l1, Cyp26a1, Fhod1, Zfp593, Gpm6b, Irx6, Foxd3, Nos1, Ifngr2, Smim15, Plekha4, Zfp184, Btbd6, Xrcc3,
Vps52, Rad51c, Sspo, Pds5a, Glod4, Zfp277, Xpr1, Parvg, Gm5820, St18, Klf13, Brd2, Slc19a1, Mapk8ip1, Zbtb47, Ubxn7, Tmem178b, Camta1, Mydgf, Ccdc92b, Ppp4r3b, Mef2d, Commd3, Esam, Igfbp1,
Idua, Opa3, Bcdin3d, Ccdc33, Adgrb3, Polr1h, Lrrc38, Lsamp, Ccdc136, Hnrnph2, Ca11, Cxadr, Sdr9c7, Slx4ip, Stk10, Gigyf1, Rassf7, Psmc3ip, Rcan1, Hps3, Dnajc27, Prok1, Bend6, Sema4a, Dvl1,
Thrb, Htra2, Sik3, H2bc11, Ecel1, Nop9, Adat2, Adcy7, Cnrip1, Champ1, Sec16b, Prrx1, Prpf6, Crispld1, Cadps2, Vmn1r236, Med31, Cartpt, Mtus1, Ldlrad4, Abl1, Casz1, Flywch2, Enoph1, Tspo2,
Umps, Svopl, Dact1, Gfra1, Snap25, Noc4l, Meis1, Barhl2, Ccer2, Pdlim3, Fgf12, Ptprg, Cox8b, Rftn1, Lipg, Zmpste24, Prpf40b, Tmem40, Ca12, Adpgk, Trim56, Rbm24, Ccnl1, Arf1, Gsx1,
Tgfb1i1, Gaa, Hsd17b13, Ldhd, Cd274, Nudt7, Pgm5, Pip4p1, Zdhhc6, Gng4, Nr4a2, Rbm8a, Sec24a, Rpusd4, Tbrg4, Carmil1, Dis3l, Plxnd1, Ttc4, Zgrf1, Irx4, Pkp3, Bcor, Acsf2, Arih1,
Zbtb37, Ppp1r15a, Nat9, Rasd1, Laptm4b, Plec, Smug1, Pla1a, Spag4, Zfp266, Map2, Cpne8, Prss22, Adam1b, Polr3c, E2f1, Stx12, Ttc28, Gpx4, Banf1, Tox, Cys1, Rnf121, Rfx1, Speer4e1,
Catsper4, Morn1, Tmem198, Zdbf2, Atxn2l, Dnpep, Tbc1d24, Pfn3, Cbln4, Gosr1, Il12b, Pop4, Pja2, Ffar3, Prmt1, Phax, Ddah2, Zfp169, Mettl6, Gnat2, Prr22, Pde2a, Acsm1, Tulp4, BC031781,
Grhl1, Lmntd2, Sympk, Eif1ad, Gzmf, Tsc22d3, Serpinh1, Arrdc5, Rnf44, Tmem260, Kptn, Gper1, Gdf5, Tm4sf4, Irgc, Irf1, Nog, Prkx, Plekhh1, Stard3, Trim39, Stard10, Tmc7, Tcf25, Ap5z1,
Cope, Dysf, Gdnf, Rnf182, 1700066M21Rik, Ccdc146, Col5a1, Chat, Dnase1l3, Adamtsl5, Cdh11, Retreg2, Tubgcp6, Efcab11, BC005764, Pagr1a, Upk3b, Scx, Twist1, Eme2, Rhoj, Prtn3, Pmaip1, 4933427D06Rik, Grk4,
Tspyl1, Prkca, Per3, Snrpf, Ccr6, Dock9, Stambp, Mip, Zfp280d, Klhl40, Fam135b, Vars1, Srp19, Gbx2, Ppm1j, Phyh, Myl6, Skil, Eif4g3, Pde7b, Zbtb14, Necab2, Atp2b1, Asphd1, Pspc1,
Stmn1, Abce1, Megf6, Gapdh, Tnni2, Pdk2, U2surp, Rnpc3, Trmt10c, Cyb5r3, Trpc2, Ift20, Cdk5, Egr2, Asb10, Gdap1, Klhl36, Mvp, Cbx3, Edn2, Pigp, Spsb2, Pcdh8, Tceal5, Ccdc8,
Kdm2b, Ankrd11, Nhlrc1, MLL2, Nf1, Padi1, Tgif1, Mgmt, Atpsckmt, Cdh4, Nr5a1, Spmip8, Tmem229b, Ppm1l, Notum, Seh1l, Ell2, Fam151a, Pcdh10, S100a13, Slc29a1, Tyrobp, Ide, Celf6, Gpr3,
Dnajb4, Tafa3, Arhgap6, Cc2d1a, Hoxc8, Casc3, Epop, Tox4, Ier3, Fam32a, Chkb, Tex101, Tmem185b, Dctn6, Kcng4, Per1, Tinf2, Nrip3, Nphs2, Drc10, Nap1l5, Nup98, Ntsr1, Rab5c, Syncrip,
Trem3, Lnx1, Tubgcp2, Eea1, Atg12, Zeb2, Zwint, Prpf40a, Batf, Mypop, Pcyt2, Slc25a25, Izumo1r, Auts2, Csnk1g2, Homer1, Acsl5, Syn2, Ercc6, Tnfsf15, Bscl2, Lrrc41, Zfp335, Trp53inp2, Glipr1,
Specc1, Gcnt4, Tmem165, Gpatch3, Qki, Phactr3, Habp4, Dhrs1, Cpne4, Gm13889, H2-Q9, C77370, Cycs, Tex14, Cep15, Etnk1, Pak3, Rbpj, Atp5mc2, Cmip, Rin3, Ltap1, Hif3a, Stat5a, Fgfr1op2,
Mthfd1l, Ralgapb, Sidt1, Zpbp2, Shroom3, Pcsk1, Chd7, Prrc2a, Zfyve27, Il4i1b, Gnal, Nr0b2, Tshz2, AI314976, Cdk2ap1, Tpd52, Cdh3, Treml6, Def6, Ttc19, Rgs17, Phc2, Dok5, Hoxc13, Rab2b,
Cd3e, Klhl12, Adrb3, Myo18a, Rnf34, Defb42, Plk4, Sox18, Rab5if, Dgat1, Vasp, Ablim2, Cdhr3, Tdg, Cacnb2, Neurog2, Gm2897, Wfdc1, C1ql3, Ptgdr, Inpp5a, Csf1, Cbx4, Sar1a, Ints11,
Ubn1, Jade1, Akap17b, Haus5, Fem1b, Gem, Rab44, Zfp473, Fxyd7, Il11, Ttc16, Ubn2, Rap1gap, Bid, Ctnna3, Slc38a6, Ca2, Zcwpw1, Mpzl3, Pdcd1, Ubald1, Nuak2, Satb2, Fscn1, Psmc4,
Rigi, Pglyrp1, Saysd1, Mmp25, Msh6, Rad17, Apoo, Atp6v0c, Nck2, Nkx2-1, Cd52, Cd68, Tmem39a, Ssu72, Siva1, Th, Cox4i1, 1110020G09RIK, Flcn, H2-Q8, Atat1, Nos2, Uncx, Relb, Nktr,
STXBP3A, Pax9, Guk1, Pcdhgb8, Polr1has, Ccdc71, Pmvk, Tent5a, Trim66, Cdc14b, Ndor1, Ift81, Eprs1, BC055111, Sgsm1, Ndufa10, Tcf3, Gtf2f1, Abca3, Usp14, Kcnk13, Fam76a, Mthfd2l, Ankrd33b, Dst,
Pard6a, Satb1, Scg2, St8sia3, Gpsm2, Sik1, Flot1, Taf3, Ctc1, Lrrc8a, Nucleolin, Igf2r, Sfxn3, Stx5a, Ccdc141, H1f0, Prr15, Kat5, Bend3, Mef2a, Insl5, Gucy2c, Ucp2, Zmat2, Thrsp,
Idnk, Tstd3, Cpb2, Nsun7, Ccdc61, Kbtbd8, Fbxw7, Fdxacb1, Pcnp, Naaladl1, Rhpn2, Mmel1, Slc25a15, Ahcyl1, Atp2a3, Mpl, RBMY1A1, Castor2, Etl4, Map3k10, Sat1, Gdap1l1, Ankrd9, Iglon5, Pnpo,
H2ac7, Fbrsl1, Ankrd16, Sms, Hsdl2, Cltc, Ugt8a, Mcm6, Tle3, Sh3tc1, Pfdn4, Glipr2, Zfp119b, Atrnl1, Crhbp, Lmo2, Mief2, Slc35d1, Tc2n, Afg3l1, Loxl3, Pmepa1, Wdr46, Lats1, H3c2,
Cad, Pfn1, Slc41a3, Agpat5, Slc38a4, Snap47, Kif17, Aqp11, Smarcc2, Aldh5a1, Fam76b, Gmfg, Sphk1, Cd37, Siah1b, Mfap2, Prss28, Retn, Cdk19, Sack1a, Abcb1a, Syt13, Lypd2, Zfp568, Pnkd,
Rnf115, Rad23a, Krt80, Aup1, Tmem154, Epha4, Ndufa11, Cct4, Entrep3, Nrg2, 4930563E22Rik, Tcstv3, Rgs20, Pak1ip1, Nek7, Zfp426, Rab25, Zdhhc24, Ca10, Ulk2, Gpx8, Tango6, Jph4, Crhr2, Bacc1,
Trerf1, Htra3, Pvalb, Lctl, Nat14, Ms4a10, Krt73, Cdk11b, Rtl8b, Dhdh, Rasa2, Ranbp1, Mak16, Gzmc, Ago1, Vmac, Oaf, A530016L24Rik, Crygn, Kcnh1, Procr, Nin, Dhx38, Marveld3, Amn,
Ap1g2, Cox18, Galnt3, Trp53bp2, Ccn1, Slc6a1, Pamr1, St3gal6, Tmem26, Babam2, Otud4, Shc1, Klhdc8b, Ppig, Nrn1, Cxcr5, Dlgap2, Gon4l, Kcnip3, Gpr20, Pim2, Dio2, Rhpn1, Scarf2, Uvrag,
Grin2b, Ppil1, Gprc5b, Otp, U2af1, Ube2f, Pcnt, Mrps16, Ugt2b1, Bud23, Soat2, Sec23b, Tmem63b, Lyset, Tpt1, Fam171a2, Ing2, Sec24d, S100a1, Nkx6-3, Zfp687, 4933405L10Rik, Vmn1r70, Rho, H1f1,
Trappc5, Sidt2, Phf8, Snd1, Crkl, H4c9, Mtnr1b, Orc5, Acaa1a, BC027072, Zdhhc23, Pacrgl, Shc3, Rasgrf1, Snapc1, Scpep1, Mab21l4, Mapk7, Dhrsx, Lrrc36, Prdx6, Dyrk1a, Lrrc32, Nhlh1, Lrfn2,
Mex3b, Cenpm, Cbfa2t2, Nkx3-2, 4932415M13Rik, Tpcn1, Magea14, Ogfod2, H6pd, Ccdc181, Hr, Cfdp1, Ube2j1, Pecr, Ccdc148, Sycp1, Fat4, Tsen34, Hic1, Actr3b, St14, Ednrb, Dlx1, Npas4, Zfp114,
Chuk, Coq7, Cinp, Acsl4, Vim, Map1lc3a, Csf2ra, Gm13611, Sap130, Ilrun, Krt26, Tjp2, 1700012A03Rik, Cdkl5, Yaf2, Lmx1a, Tceanc2, Isl1, Rbpms2, Skor2, Zfp781a, Usf1, Snrpg, Ccr7, Ppox,
Itpk1, Sebox, Ccl5, Nrbf2, Cul9, Wdr38, Grm7, Rpl15, Trak2, Plb1, Jak2, Fam117a, 4933427D14Rik, Camp, BC089597, Golga5, Loxhd1, Slc35f3, Enpp5, Prr16, Ism1, Patl1, Pcgf1, Cdnf, Dbh,
Gosr2, Otop1, Tcea3, Lama5, Crx, Stim1, Vrk2, Bank1, Vgf, Ncald, Parl, Anks1, Txnl4b, Ferry3, Rprd1b, Hs6st2, Acrbp, Igbp1b, Ung, Micall1, Ypel2, Hk2, Sult4a1, Cd24a, Ndufaf6,
Psma1, H2-Q7, Mturn, Papss1, Slc66a3, Mknk2, Plscr3, Tcf15, Pitx3, Neu1, Adamts8, Pkdcc, Kbtbd11, Zdhhc14, Blcap, Wt1, Ap3s1, Nuak1, Aqp6, Zap70, Foxa2, Camta2, Pard6g, Ninj1, Dusp2,
Rp2, Nppb, Carf, Hhipl1, Polm, Opn3, H2al1k, Tra2a, Rita1, Pten, Rpl36al, Zfand2a, Cd9, Kctd8, Irs1, Phospho2, Msi2, Ccdc28b, Slc25a35, Ocel1, Tmem44, Nfkbib, Grid1, Slamf6, Trim26,
Tbccd1, Elavl2, Vamp3, Gsg1l, Cstdc1, Tmem270, Gabbr1, Spata2l, Ube4b, BC051019, Gsr, BC031181, Foxp1, Zmym3, Tut4, Begain, Nos1ap, Cacna1c, Ksr1, Zcrb1, Ltbp1, Nkx2-4, Gramd1a, Anapc10, Cenpw,
Sipa1, Chst12, Serinc2, Tbc1d17, Pde3a, Paqr9, Rpl10a, Csf1r, App, Atp11c, Pcgf2, Mrap, Kif23, Cldn4, Kcnj5, Dapk3, Stxbp6, Or4a66, Tlr12, Fam234b, Cpn1, Ttll2, Trmt5, Nfkbia, Cnot9,
Gnb4, Acd, Ak1, Rbm3, Svs3a, Sapcd2, Prelp, E230025N22Rik, Kcna5, Eogt, Arvcf, Wnt3, Smad6, Ralgapa1, Dennd2d, G3bp2, Ssb, H2-Q6, Gnl1, Zfp449, Il17a, Clk4, Nup133, Sft2d2, Lcn9,
Pitx2, Tra2b, Ets1, Znrf4, Brme1, H2ac25, Zfp112, Nckap1, Rap2a, Tmem132b, Plpp5, Slc12a9, Ndel1, Mctp1, Atg10, BC024139, Dcpp3, Nr3c1, Slain1, Sec16a, Chsy1, Eps15, Ddb1, Pigw, Rasa4,
Hs3st3a1, Jkampl, Marcksl1, LOC100504473, Rtcb, Pcdhgb2, Lclat1, Iqcf3, Cmtr2, Rpl27a, Nfkb2, Vrk3, Lrrc9, Rpe, Hsp90ab1, Il23a, Rara, Bcl11a, Dctn3, H2-K1, Xab2, Sybu, Rab20, Larp7, Zbtb22,
Srrd, Sumo1, Rab34, Tardbp, Phldb1, Kctd20, Gusb, Samd1, Cend1, Plin3, Tbc1d23, LOC100504710, Gpr33, Zswim7, Slc1a1, Gjb3, Slc2a4, Cacna1g, Trim8, Hnrnpk, Ulk3, Nectin2, Psmb8, Chga, Catsperg2,
Iqgap2, Napa, Ogdh, Slc14a2, Sp4, H3c1, Cfap97d2, Zfand2b, Dmrt3, Fam110a, Hoxb9, Slc26a6, Sorcs3, Atg16l1, Tsc22d2, Wiz, Samd10, Mafa, Grp, Bicd2, Jmjd1c, Chaf1b, Spag7, Mkks, Ddx54,
Braf, Pinlyp, Sulf2, Sgk3, Ltv1, Dsg2, Appbp2, Or5l14, Hnrnpa2b1, Mrpl14, Zfr, Ebf4, Bcl11b, Trip6, Abca2, Pofut1, Gps2, Mtap, Cactin, Tmem203, Pak6, Rel, Ncapg2, Fh1, Hmgxb3,
Nol4, Myd88, Jdp2, Pgap4, Syn1, Nr2e3, Slc24a4, Slc22a15, Nnt, Cox6a1, Bhmt2, Zup1, Szrd1, Eif4b, Sik2, Taf11, Rgs9bp, Fbxl15, Tmco1, AU040320, Tmem171, Sertad2, Foxo6, E2f6, Arl6ip4,
Capza3, Pom121, Pkd2l1, Nme3, Anapc2, Fam131a, Ddx59, Bora, Ptprt, Spred2, Dlg3, Yy2, Plcz1, Itgb7, Tbc1d10b, Tomm7, Tasl, Crk, Skic8, Igsf3, Pkp4, Medag, Lcor, Zbtb21, Polr2l,
Jpt2, Sema6c, Fgf16, Cdkl4, Setd3, Ywhah, Sdhb, Hectd3, Ppp4r3c1, Ube2z, 5031439G07Rik, Gpaa1, Plcd3, Dlgap4, Slc35a2, Adnp2, Zfp2, Heca, Alg9, Tyw2, Cbx2, Gatad2a, Lrrc27, Rpl21, Ift172,
Ash2l, Traf3, Xpnpep1, Cd2ap, Ppp2r3d, Cenpe, Fkbp8, Pcsk4, Dennd4a, Btbd2, Ddx49, Dclre1a, Gm7616, Rbms2, Pdgfra, Trpc1, Nacad, Bmp5, Banp, Ppp1r3g, Atcay, Erg, Epsti1, Aebp2, Zfp768,
Maoa, Ccdc63, Pcdh19, Stab1, Srpra, Hoxc11, Nrtn, Kctd9, Rbm28, Nampt, Prr3, Nup214, Csf2rb, Abracl, Lonp1, Fosl2, Emc10, Cxcl1, Apol7e, Stk32c, Cds1, Lrp6, Stra6, Slc18a2, Hpca,
Chpf, A130010J15Rik, Slc22a7, Fndc3a, Dhrs7b, Ran, Wdr72, Tpbgl, Tbc1d14, Ring1, 9530068E07Rik, Btg3, Or2w2, Nr6a1, Taf2, Foxred1, Slc4a2, Fam174a, Pphln1, Zfp710, Fgf1, Grifin, Vsx1, Gnb3, Ubqln1,
Vipas39, Dnm3, Synpo, Cfap206, Dmrta2, Ints14, Stat3, Tgfb2, Ttc34, Snai3, Mapkap1, Skp1, Dusp22, Zfp64, Cnot7, Slc35a4, Cdc40, Slc43a2, Tmem59l, Proser1, Bcl2l1, Vps37b, Rnf157, Erlin2, Gtpbp10,
Fnbp1l, Mcam, Slc6a4, H4c1, Tlr9, Dmpk, Mettl21a, Irx1, Ldc1, Rad50, Cbln2, Myo1a, H2-D1, Or8b43, Tbx4, Skap1, Ndufa7, Tm9sf1, Dpp9, Eya2, Rasgrp1, Mepce, Hhip, Trabd, Prss48,
Aldoa, Cpm, Phldb3, Zc3h10, 4831426I19RIK, Klk9, Tubb2a, Tbxas1, Sorcs2, Mcm2, Ptprm, Lpp, Mbtps1, Zfp523, Spdef, Etv4, Hdx, Gm5622, Fkbp10, Timm10b, Foxd2, Lzts2, Cdc42ep3, Adh6a, Timm21,
Fgf4, Chrm4, Fam217a, Arhgap26, Paqr7, H2ac6, Gpr19, Abhd17c, Fubp1, Ppp2r2a, Shf, Foxj2, Ppan, Psd, Ppp4r4, Ints7, Slc30a3, Hykk, Bfsp2, Krt222, Eif1ax, Dnajb11, Septin9, Nfatc2, Qrich1,
DEAR1, Itprip, Tmem200b, Racgap1, Ephb4, Asxl3, Tmprss6, Tmem176b, Slc9a7, Rtp2, Retreg1, Kcnn3, Dusp8, Reps2, D2hgdh, Madcam1, Spata13, F3, Ikbkb, Agpat1, Pacsin3, Ccdc86, Or10d1c, C1qtnf1, Pnma2,
Zbtb41, Slc38a12, Ebf1, Rbm20, Tspyl2, Cdt1, Hivep2, Plk2, Rnf40, Mest, Ncln, Apol7b, Tead1, Cd72, Ywhag, Dennd11, Gla, Dars2, Dnmt3l, Card11, Prlh, Pwwp2b, Med30, Moap1, Vpreb1a,
Zfp800, Col26a1, H2-Q4, Zdhhc9, Lce1g, Uqcrh, Abhd11, Fabp6, Cfap300, Atg101, Stradb, Polb, Gtf2f2, Myb, Ube2v1, Pcnx3, Tmem184a, Plxnb1, Nsmaf, Scrt1, Acly, Rfx3, Tgif2, Snx16, Areg,
C1qb, Gjb5, Smdt1, Ptpa, Lemd1, Grsf1, Fbxo33, Fam187b, Fbxo41, Sucla2, Nkrf, Vti1a, Mmab, Casp8ap2, Psd4, Gjc2, Tmem151b, Fam20c, Kat8, Acsl6, Furin, Ccdc30, Cdh22, Fezf1, Wdr5b,
Zfr2, Fmnl1, Sez6l2, Emilin2, Uroc1, Cables1, Ccl22, Mmgt1, Rtn2, Trnt1, Mkx, Lmtk2, Klk11, Rbbp8, Gpr108, Rab7b, Pcdh1, Tor1aip2, Sirt2, Rgs8, Mogs, Pcif1, Tomm40, Chst3, Eaf1,
Sema4d, Scgb1b24, Padi2, Septin6, Galr3, Med21, Cfb, Flnc, Glcci1, Zc2hc1c, Egr3, Prmt9, Gltd3, Tagln3, Smchd1, Dtl, Tac2, Scyl2, Dcpp1, Slc2a7, Maged1, Dynlt1c, Cntnap4, Sez6l, Ltc4s,
Ogfr, Adrb2, Dlg4, Mff, Slurp1, Adcy1, Gm5134, Zfp708, Sav1, Ddx51, Rps18, Slc39a14, Cyria, BC048403, Dbx1, Gm1587, Fibcd1, Vps4a, Tiprl, Lmx1b, Tprkb, Adamts3, Clptm1l, Bmf, Dusp5,
Chrm1, Dhcr24, Pole2, Tymp, Rab12, Nol3, Prss29, Slc18a3, Avpi1, Cxcl2, AI597479, Cpe, Pstpip2, Dapl1, Col14a1, Egr1, Gm17019, Gal3st1, Nup58, Pgm2l1, Runx1t1, Wdsub1, Pik3cd, Gpr179, Sowahc,
Cldn9, Niban2, Kcnj11, Anxa6, Tesk1, Fbxo25, Fgf6, Rasal1, Eef1a2, Lekr1, Lmbr1, Bud31, Fgr, Rtn4r, Hacl2, Drap1, Sema3b, Pef1, Speer4d, Micos10, Eri2, Rai2, Ppm1a, 2810408M09RIK, Cenpp,
Inha, Nrf1, Wdr26, Rrm1, Emc6, Nxn, Smim14, Tspyl5, Ormdl3, Irgq, Hspa4, Irf2bpl, Capn13, Lcorl, Vav3, Scgb1b30, Gprc5a, Rbm12, Leng9, Atp2b2, Krtap31-3, Aars2, Ccin, Adissp, Clec3b,
Fstl4, Paqr4, Rpap2, Rab3a, Cass4, Tpm4, Myod1, Nr2e1, Map7d1, Dagla, Krtap6-2, Clstn3, Or1ad1, Eaf2, Ucp3, Cpne6, Flii, Adrb1, Tgfbrap1, Bckdk, Stub1, Zcchc17, Bmp4, Gm9758, Dennd6b,
Pnliprp2, Tesc, Tuft1, Prag1, Shank1, Kcne5, Neurod6, Nfkbie, Macf1, Cdk14, Tmem151a, Cnn2, Cep57, Plppr4, Als2, Tbc1d32, Igfbp3, Nckap5, Cd99l2, Zp3, Brsk2, Ccdc107, Phpt1, Pex5l, Itgb2,
Aqp5, Tmem87b, Mbd4, Skor1, Canx, Zfp467
